PMC5838194 F3
Homo sapiens, Enrichr library PFOCR Pathways 2023

Study: PMC5838194
Set type: genes read from a pathway figure of a published paper
Resource: https://pfocr.wikipathways.org/

Genes (10):
- ACACA (acetyl-CoA carboxylase alpha)
- ACACB (acetyl-CoA carboxylase beta)
- ACLY (ATP citrate lyase)
- ALB (albumin)
- DECR1 (2,4-dienoyl-CoA reductase 1)
- INS (insulin)
- INS2
- MAPK1 (mitogen-activated protein kinase 1)
- SRC (SRC proto-oncogene, non-receptor tyrosine kinase)
- TNF (tumor necrosis factor)
